Gene set: MP_SMALL_FRONTONASAL_PROMINENCE
Species: Mus musculus
Database: MSigDB 2026.2.Mm, Mammalian Phenotype Ontology
Description: reduced size of the unpaired embryonic process that is formed from the tissues surrounding the forebrain vesicle and develops into the forehead and bridge of the nose/snout
Exact source: MP:0030249

Members (9):
Aldh1a2, Dlx5, Hhat, Med23, Nubp2, Pibf1, Rdh10, Sc5d, Tcof1
